microRNA set: ZNF134
Species: Homo sapiens
Database: miEAA, miRTarBase mature

microRNAs (65):
- hsa-miR-6133
- hsa-miR-4270
- hsa-miR-3916
- hsa-miR-1915-3p
- hsa-miR-1321
- hsa-miR-19b-3p
- hsa-miR-3130-3p
- hsa-miR-6859-5p
- hsa-miR-26a-5p
- hsa-miR-877-3p
- hsa-miR-302d-5p
- hsa-miR-32-5p
- hsa-miR-30d-3p
- hsa-miR-767-5p
- hsa-miR-3125
- hsa-miR-6508-5p
- hsa-miR-92b-3p
- hsa-miR-6867-5p
- hsa-miR-363-3p
- hsa-miR-4465
- hsa-miR-6504-3p
- hsa-miR-149-3p
- hsa-miR-4756-5p
- hsa-miR-6130
- hsa-miR-6513-3p
- hsa-miR-6764-5p
- hsa-miR-1277-5p
- hsa-miR-26b-5p
- hsa-miR-30e-3p
- hsa-miR-6760-5p
- hsa-miR-335-3p
- hsa-miR-8085
- hsa-miR-1297
- hsa-miR-30a-3p
- hsa-miR-5011-3p
- hsa-miR-4666a-5p
- hsa-miR-6731-5p
- hsa-miR-377-3p
- hsa-miR-4441
- hsa-miR-6129
- hsa-miR-7113-5p
- hsa-miR-595
- hsa-miR-6785-5p
- hsa-miR-574-5p
- hsa-miR-6797-5p
- hsa-miR-367-3p
- hsa-miR-216b-3p
- hsa-miR-4510
- hsa-miR-302b-5p
- hsa-miR-6883-5p
- hsa-miR-6754-5p
- hsa-miR-92a-3p
- hsa-miR-498-5p
- hsa-miR-4666b
- hsa-miR-8087
- hsa-miR-223-5p
- hsa-miR-19a-3p
- hsa-miR-4728-5p
- hsa-miR-455-5p
- hsa-miR-6127
- hsa-miR-8067
- hsa-miR-25-3p
- hsa-miR-4739
- hsa-miR-1207-3p
- hsa-miR-1249-5p
